Organism: Drosophila melanogaster
Source: FlyBase phenotype annotations (phenotypic class, or the anatomical structure affected)

Genes whose perturbation gives this phenotype (27):
- abd-A: abd-A<S2> PMID:3929021; abd-A<M1> PMID:1911392; abd-A<9.22-C1> PMID:16453832; 3 more
- Abd-B: Abd-B<iab8-rv75> (somatic clone) PMID:16453854; Abd-B<S9> PMID:16453854; Abd-B<M8> PMID:7918101; 35 more
- CTCF (CTCF): CTCF<GE24185> PMID:26715665; CTCF<EY15833> PMID:26715665
- dpp (decapentaplegic): dpp<hr27> PMID:8852848; dpp<hr56> PMID:8852848; dpp<hr4> PMID:8852848; 1 more
- en (engrailed): en<unspecified>
- esc (extra sexcombs): esc<2> (ectopic) PMID:1350533
- eve (even skipped): eve<4>
- fs(1)M3 (female sterile (1) M3): fs(1)M3<1901> (maternal effect) PMID:2123163; fs(1)M3<1901> PMID:2516795
- fs(1)N (female sterile (1) Nasrat): fs(1)N<12> (maternal effect) PMID:2123163; fs(1)N<1> (maternal effect) PMID:2123163; fs(1)N<DH1> (maternal effect) PMID:2123163; 1 more
- fs(2)mel3 (female sterile (2) maternal effect lethal 3): fs(2)mel3<2> (maternal effect); fs(2)mel3<3> (maternal effect)
- hb (hunchback): hb<2> PMID:3082519
- hry::Kr: hry::Kr<ΔPED.twi> PMID:11331590
- Hsc70-4 (Heat shock protein 70 cognate 4): Hsc70-4<03550> (maternal effect) PMID:8978055
- ksr (kinase suppressor of ras): ksr<S-638> (germ-line clone) PMID:8521512
- lin (lines): lin<2> PMID:1551484
- mod(mdg4) (modifier of mdg4): mod(mdg4)<GS23019> PMID:26715665
- Ras85D (Ras oncogene at 85D): Ras85D<05703> PMID:8978043; Ras85D<e2F> PMID:8978043
- run (runt): run<VP16.1-506.hs> PMID:9003784
- salm (spalt major): salm<1> PMID:8555109
- sax (saxophone): sax<1> (maternal effect) PMID:8044837; sax<2> (maternal effect) PMID:8044837
- Stat92E (Signal-transducer and activator of transcription protein at 92E): Stat92E<06346> PMID:8978055
- tll (tailless): tll<a> PMID:3080349; tll<1> PMID:3080349; tll<l49> PMID:8808411; 4 more
- tor (torso): tor<1> PMID:2516795; tor<1> PMID:3081391; tor<4> PMID:9136016; 3 more
- trk (trunk): trk<1> PMID:3081391; trk<3> PMID:2516795; trk<R153> PMID:2516795
- tsl (torso-like): tsl<Δ> (embryonic stage, maternal effect) PMID:28495958; tsl<1> PMID:2516795; tsl<604> PMID:8107870
- Ubx (Ultrabithorax): Ubx<9.22-C1> PMID:16453832; Ubx<MX12> PMID:7918101; Ubx<C1> PMID:16453832
- upd1 (unpaired 1): upd1<M5> PMID:28305337; upd1<M5> PMID:3084105; upd1<C43> PMID:3084105; 1 more

Further genes annotated to more specific terms (146):
- pnt (pointed)
- cos (costa)
- vas (vasa)
- Polr2B (RNA polymerase II subunit B)
- dsh (dishevelled)
- ptc (patched)
- ttf (tintenfisch)
- dsx (doublesex)
- sqd (squid)
- numb (numb)
- cact (cactus)
- gl(2L)210-31 (gl(2L)210-31)
- wol (wollknaeuel)
- cic (capicua)
- smo (smoothened)
- tud (tudor)
- slp2 (sloppy paired 2)
- Ino80 (INO80 complex subunit)
- m (miniature)
- peb (pebbled)
- insc (inscuteable)
- scw (screw)
- Gug (Grunge)
- D (Dichaete)
- E(z) (Enhancer of zeste)
- ems (empty spiracles)
- X-86-9 (X-86-9)
- dsb (debris buster)
- emc (extra macrochaetae)
- X-136-10 (X-136-10)
- Src64B (Src oncogene at 64B)
- ush (u-shaped)
- wg (wingless)
- vah
- pll (pelle)
- Abd-B::Dfd
- pho (pleiohomeotic)
- prd (paired)
- cv-c (crossveinless c)
- cype (cyclope)
- zih
- gsb-n (gooseberry-neuro)
- Sce (Sex combs extra)
- dl (dorsal)
- ken (ken and barbie)
- Pka-C1 (Protein kinase, cAMP-dependent, catalytic subunit 1)
- pum (pumilio)
- Asx (Additional sex combs)
- trh (trachealess)
- ea (easter)
- rl (rolled)
- Cdk4 (Cyclin-dependent kinase 4)
- vir (virilizer)
- phyl (phyllopod)
- tra2 (transformer 2)
- X-195-35 (X-195-35)
- Pc (Polycomb)
- stau (staufen)
- nkd (naked cuticle)
- vls (valois)
- X-103-22 (X-103-22)
- fs(2)mel7 (female sterile (2) maternal effect lethal 7)
- oc (ocelliless)
- kni (knirps)
- dos (daughter of sevenless)
- sel (seele)
- sog (short gastrulation)
- slp1 (sloppy paired 1)
- fand (fandango)
- wek (weckle)
- ebi (ebi)
- bcd (bicoid)
- mod (modulo)
- Med (Medea)
- tamo (tamo)
- nej (nejire)
- tkv (thickveins)
- hkb (huckebein)
- sgg (shaggy)
- Nmt (N-myristoyl transferase)
- X-40-2 (X-40-2)
- Myd88 (Myd88)
- Dll (Distal-less)
- ix (intersex)
- hop (hopscotch)
- sim (single-minded)
- 14-3-3zeta (14-3-3zeta)
- Pcl (Polycomblike)
- exd (extradenticle)
- tyn (trynity)
- crb (crumbs)
- gd (gastrulation-defective)
- dome (domeless)
- 3R-66-38 (3R-66-38)
- Delta (delta)
- osk (oskar)
- ftz-f1 (ftz transcription factor 1)
- upd3 (unpaired 3)
- gl(1)170-20 (gl(1)170-20)
- lilli (lilliputian)
- alb (alberich)
- l(3)88EFh
- hry (hairy)
- CrebA (Cyclic-AMP response element binding protein A)
- nanos (nanos)
- KdelR (KDEL receptor)
- gl(2L)266-11 (gl(2L)266-11)
- cri
- swa (swallow)
- Raf (Raf oncogene)
- ali (alice)
- L (Lobe)
- Egfr (Epidermal growth factor receptor)
- cnk (connector enhancer of ksr)
- vvl (ventral veins lacking)
- hh (hedgehog)
- sha (shavenoid)
- ttk (tramtrack)
- sqh (spaghetti squash)
- X-162-11 (X-162-11)
- Rho1 (Rho1)
- shn (schnurri)
- caly (calypso)
- X-200-22 (X-200-22)
- grn (grain)
- fs(1)K10 (female sterile (1) K10)
- put (punt)
- Btk (Bruton tyrosine kinase)
- gt (giant)
- ct (cut)
- cad (caudal)
- enc (encore)
- vri (vrille)
- gbb (glass bottom boat)
- ftz (fushi tarazu)
- psq (pipsqueak)
- kis (kismet)
- X-72-7 (X-72-7)
- didum (dilute class unconventional myosin)
- l(2)gl (lethal (2) giant larvae)
- Shc (SHC-adaptor protein)
- sx (sexcombless)
- gsb (gooseberry)
- sdk (sidekick)
- Scm (Sex comb on midleg)
- Mmp1 (Matrix metalloproteinase 1)

Phenotype: abdominal segment 8
Eighth most anterior segment of the abdomen.
Identifier: FBbt:00000029
Parent terms: is a terminal segment
Child terms with annotated genes: embryonic abdominal segment 8 (46); stigmatophore (99); larval abdominal segment 8 (40); adult abdominal segment 8 (21); abdominal segment 8 anterior compartment (2)
